meiosis I (GO:0007127)
Caenorhabditis elegans, WormEnrichr library GO Biological Process GeneRIF Predicted zscore

Set type: genes predicted for the term from their co-expression with genes already linked to it

Genes (200):
zyg-9, scc-1, athp-1, mip-1, K12D12.5, nasp-2, H05L14.2, wee-1.3, msh-6, dgtr-1, trcs-2, ythc-2, ima-1, hcp-2, C30G12.6, zif-1, orc-1, R119.1, cyk-4, npp-3, ubr-5, pash-1, gla-3, wdr-5.3, R09A8.2,
gld-3, icp-1, npp-15, citk-2, smc-4, F26G1.1, mre-11, Y24F12A.1, xnd-1, set-24, mip-2, glp-1, clk-2, mbtr-1, duo-3, klc-1, sun-1, eri-1, lotr-1, usip-1, tbc-2, F23D12.2, pig-1, ced-3, egg-3,
W05F2.6, C27D9.1, rtel-1, meg-4, pole-1, W06B4.1, cdc-25.1, C50F2.2, C28A5.1, C50E3.5, cpb-3, gsox-1, gon-14, ntl-2.2, him-1, msh-2, egg-4, mex-5, athp-2, efl-1, orc-4, cye-1, rsa-2, npp-21, rme-2,
F31F6.2, dut-1, hrpk-2, nemp-1, sqv-5, let-99, rga-3, cbd-1, heri-1, lex-1, T07C4.3, R07B7.2, ints-7, lin-54, him-17, C50B6.3, F52B5.2, nmy-2, H31G24.3, spd-2, apc-1, wrn-1, R06C7.2, C08F8.3, mel-28,
rmh-1, isw-1, T24D1.2, ztf-20, dnsn-1, sep-1, hcp-1, smgl-2, K11H3.4, F46B6.5, hcp-4, deps-1, rnp-8, ani-1, C16C8.12, herd-1, H04D03.2, sumv-1, spd-5, gldr-2, oops-1, F56C9.6, ima-2, chs-1, sin-3,
Y43E12A.3, smc-6, ctf-4, memi-3, C49F5.6, npp-8, hira-1, zyg-12, cdt-2, glh-3, ani-2, hpo-40, mut-7, pid-5, cpg-1, such-1, Y14H12B.2, T05F1.2, egg-6, pold-1, rod-1, ect-2, D1044.6, drsh-1, zim-3,
gon-4, puf-8, syp-5, F54E12.2, Y53F4B.9, mex-1, puf-5, duo-1, tbcd-1, tim-1, nefr-1, mcm-2, npp-10, xpf-1, rad-51, wago-1, ari-1.4, K09E3.7, npp-6, wago-4, hrde-1, hsr-9, dscc-1, snpc-4, W03C9.2,
nos-1, memi-2, rad-54.L, har-2, ifet-1, npp-14, drp-1, dog-1, brf-1, zwl-1, memi-1, pgap-1, rcor-1, ints-2, klp-19, rif-1.1, rev-3, puf-11, dna-2, nop-1, mcm-10, plk-1, htp-3, snpc-1.2, mes-4
